Gene set: LINC02435
Species: Homo sapiens
Database: Enrichr library lncHUB lncRNA Co-Expression
Set type: genes whose expression correlates most with the named gene across public RNA-seq samples
Resource: https://amp.pharm.mssm.edu/lnchub/

Genes (100):
RITA1, BAIAP2L2, PGCKA1, CFAP47, PNKD, GPRC5C, PKNOX1, HNF1B, RAB17, GALM, LRRC74A, LARP1B, ZNF816-ZNF321P, DEPTOR, ACKR2, HOOK1, SMPDL3B, GALE, DRC7, CNOT11, DPY30, LDHAL6B, SLC25A33, SAMD10, CATIP,
OSBPL10, TMEM120B, CP, PKHD1L1, QPRT, TMEM139, CFAP221, ALDH18A1, RHPN2, ZNF69, ZDHHC16, SLC35F5, HSBP1L1, MYO6, SIGIRR, MTX1, HPS3, MFHAS1, FCSK, SLC16A5, HOXB6, ARMC7, PHF8, LLGL2, STK36,
ARMC3, RXFP1, ZNF248, CCDC40, EEF1E1, RASSF7, WNT7A, RNASET2, C1orf210, OR8B8, MOGAT1, DNAJB13, ABHD11, FGF18, CCNA1, EPB41L5, CDR2L, RNF207, MAGIX, COA3, NPHP1, IFT56, RESF1, RNPEPL1, CLDN3,
PDXDC1, RNF32, PCBD1, EXD1, MCU, LAMC1, CDK2AP2, DPCD, SLC60A2, PRKAB1, RHEX, CYBA, ASRGL1, TMEM63A, TMEM150A, TIMCC, ZNF888, METTL21A, DRC10, KAAG1, PGAP6, MECOM, CHKA, P2RX4, PTH2R
